# RP11-361F15.2

Organism: Homo sapiens
Source: LncTarD

Positively regulated targets (1):
- CPEB4 (cytoplasmic polyadenylation element binding protein 4): Osteosarcoma, ceRNA(miR-30c-5p), cell migration(+);cell invasion(+);M2-Like polarization(+);cell growth(+);tumorigenesis(+); PMID 31904478
